Curated Gene Ontology annotations of one organism
Evidence codes: EXP inferred from experiment; IDA direct assay

endoplasmic reticulum (cellular component, GO:0005783)
- DGAT2 (Acyltransferase): part of, IDA PMID:16920778
- DGAT1 (O-acyltransferase): part of, IDA PMID:16920778

endoplasmic reticulum membrane (cellular component, GO:0005789)
- Q8GZC2 (Bifunctional desaturase/conjugase FADX): located in, EXP PMID:12481086
- FAD2 (Delta(12)-fatty-acid desaturase FAD2): located in, EXP PMID:12481086

acyl-CoA (9+3)-desaturase activity (molecular function, GO:0102985)
- FAD2: enables, EXP PMID:12481086

Organism: Vernicia fordii
